# Ankrd12

Organism: Mus musculus
Source: miEAA, miRTarBase mature

microRNAs (9):
- mmu-miR-136-5p
- mmu-miR-297a-5p
- mmu-miR-324-3p
- mmu-miR-340-5p
- mmu-miR-34b-5p
- mmu-miR-362-5p
- mmu-miR-425-5p
- mmu-miR-758-3p
- mmu-miR-9-5p
